Ebola virus Envelope glycoprotein (EV GP)
Therapeutic Target Database, successful target

Gene: EV GP
Synonyms: GP1,2; GP
Function: Trimeric GP1,2 complexes form the virion surface spikes and mediate the viral entry processes, with GP1 acting as the receptor-binding subunit and GP2 as the membrane fusion subunit. At later times of infection, downregulates the expression of various host cell surface molecules that are essential for immune surveillance and cell adhesion. Down-modulates several integrins including ITGA1, ITGA2, ITGA3, ITGA4, ITGA5, ITGA6, ITGAV and ITGB1. This decrease in cell adhesion molecules may lead to cell detachment, contributing to the disruption of blood vessel integrity and hemorrhages developed during infection (cytotoxicity) (Probable). Interacts with host TLR4 and thereby stimulates the differentiation and activation of monocytes leading to bystander death of T-lymphocytes. Downregulates as well the function of host natural killer cells. Counteracts the antiviral effect of host BST2/tetherin that restricts release of progeny virions from infected cells. However, cooperates with VP40 and host BST2 to activate canonical NF-kappa-B pathway in a manner dependent on neddylation.

Drugs by highest clinical status
Approved: Ansuvimab
Phase 2/3: MAb114
